Curated Gene Ontology annotations of one organism
Evidence codes: IPI physical interaction

protein binding (molecular function, GO:0005515)
- UGI (Uracil-DNA glycosylase inhibitor): enables, IPI with UniProtKB:P12295 PMID:10080896; enables, IPI with UniProtKB:P12295 PMID:12136137

Organism: Bacillus phage PBS2
